Disease: ovarian clear cell carcinoma
Species: Mus musculus
Database: Alliance of Genome Resources disease annotations
Description: An ovarian carcinoma that has material basis in cells with clear cytoplasm and glycogen secreting hob nail cells.
Identifier: DOID:0050934
Parent terms: is a ovarian carcinoma
Evidence codes: IEA electronic annotation

Associated genes (1):
- Arid1a (AT-rich interaction domain 1A): implicated via orthology, IEA based on ARID1A (Hsa)
